regulation of epidermal cell differentiation
Danio rerio, Gene Ontology annotations

Any process that modulates the frequency, rate or extent of epidermal cell differentiation.

Identifier: GO:0045604
Parent terms: is a regulation of epithelial cell differentiation; is a regulation of epidermis development
Regulates: regulates epidermal cell differentiation
Child terms with annotated genes: negative regulation of epidermal cell differentiation (2); regulation of keratinocyte differentiation (3)
Aspect: biological process
Evidence codes: IBA biological aspect of ancestor

Genes annotated directly (1):
- mafga (MAF bZIP transcription factor G a): involved in, IBA

Further genes annotated to more specific terms (3):
extl3, ovol1a, shoc2
